# actin-mediated cell contraction

Organism: Mus musculus
Source: Gene Ontology annotations
Aspect: biological process
Evidence codes: IDA direct assay; IEA electronic annotation; IMP mutant phenotype; ISO sequence orthology; ISS sequence or structural similarity

The actin filament-based process in which cytoplasmic actin filaments slide past one another resulting in contraction of all or part of the cell body.

Genes annotated directly (3):
- Emp2 (epithelial membrane protein 2): involved in, ISS; IEA; ISO
- Parva (parvin, alpha): involved in, IMP PMID:19798050
- Pdpn (podoplanin): involved in, IDA PMID:25341788

Further genes annotated to more specific terms (68):
- 3425401B19Rik (RIKEN cDNA 3425401B19 gene)
- Abcc9 (ATP-binding cassette, sub-family C member 9)
- Actc1 (actin, alpha, cardiac muscle 1)
- Ank2 (ankyrin 2, brain)
- Cacna1c (calcium channel, voltage-dependent, L type, alpha 1C subunit)
- Cacna1d (calcium channel, voltage-dependent, L type, alpha 1D subunit)
- Cacna2d1 (calcium channel, voltage-dependent, alpha2/delta subunit 1)
- Cacnb2 (calcium channel, voltage-dependent, beta 2 subunit)
- Camk2d (calcium/calmodulin-dependent protein kinase II, delta)
- Cav3 (caveolin 3)
- Ccdc88c (coiled-coil domain containing 88C)
- Dlg1 (discs large MAGUK scaffold protein 1)
- Epb41l5 (erythrocyte membrane protein band 4.1 like 5)
- Epdr1 (ependymin related 1)
- Frmd6 (FERM domain containing 6)
- Gja5 (gap junction protein, alpha 5)
- Gpd1l (glycerol-3-phosphate dehydrogenase 1-like)
- Gsn (gelsolin)
- Ikzf2 (IKAROS family zinc finger 2)
- Kcna5 (potassium voltage-gated channel, shaker-related subfamily, member 5)
- Kcnd3 (potassium voltage-gated channel, Shal-related family, member 3)
- Kcne1 (potassium voltage-gated channel, Isk-related subfamily, member 1)
- Kcne2 (potassium voltage-gated channel, Isk-related subfamily, gene 2)
- Kcne3 (potassium voltage-gated channel, Isk-related subfamily, gene 3)
- Kcne4 (potassium voltage-gated channel, Isk-related subfamily, gene 4)
- Kcne5 (potassium voltage-gated channel subfamily E regulatory subunit 5)
- Kcnh2 (potassium voltage-gated channel, subfamily H (eag-related), member 2)
- Kcnj2 (potassium inwardly-rectifying channel, subfamily J, member 2)
- Kcnj5 (potassium inwardly-rectifying channel, subfamily J, member 5)
- Kcnj8 (potassium inwardly-rectifying channel, subfamily J, member 8)
- Kcnn2 (potassium intermediate/small conductance calcium-activated channel, subfamily N, member 2)
- Kcnq1 (potassium voltage-gated channel, subfamily Q, member 1)
- Limch1 (LIM and calponin homology domains 1)
- Luzp1 (leucine zipper protein 1)
- Myh6 (myosin, heavy polypeptide 6, cardiac muscle, alpha)
- Myh7 (myosin, heavy polypeptide 7, cardiac muscle, beta)
- Myh8 (myosin, heavy polypeptide 8, skeletal muscle, perinatal)
- Myh9 (myosin, heavy polypeptide 9, non-muscle)
- Myl1 (myosin, light polypeptide 1)
- Myl3 (myosin, light polypeptide 3)
- Myl4 (myosin, light polypeptide 4)
- Myl6 (myosin, light polypeptide 6, alkali, smooth muscle and non-muscle)
- Myl6b (myosin, light polypeptide 6B)
- Myo9b (myosin IXb)
- Nedd4l (neural precursor cell expressed, developmentally down-regulated gene 4-like)
- Nup155 (nucleoporin 155)
- Pard3 (par-3 family cell polarity regulator)
- Pik3ca (phosphatidylinositol-4,5-bisphosphate 3-kinase catalytic subunit alpha)
- Pkp2 (plakophilin 2)
- Qki (quaking, KH domain containing RNA binding)
- Rock1 (Rho-associated coiled-coil containing protein kinase 1)
- Ryr2 (ryanodine receptor 2, cardiac)
- Scn1a (sodium channel, voltage-gated, type I, alpha)
- Scn1b (sodium channel, voltage-gated, type I, beta)
- Scn2b (sodium channel, voltage-gated, type II, beta)
- Scn3b (sodium channel, voltage-gated, type III, beta)
- Scn4b (sodium channel, type IV, beta)
- Scn5a (sodium channel, voltage-gated, type V, alpha)
- Sgcd (sarcoglycan, delta (dystrophin-associated glycoprotein))
- Shtn1 (shootin 1)
- Slc9a1 (solute carrier family 9 (sodium/hydrogen exchanger), member 1)
- Snta1 (syntrophin, acidic 1)
- Tnnc1 (troponin C, cardiac/slow skeletal)
- Tnni3 (troponin I, cardiac 3)
- Tnnt2 (troponin T2, cardiac)
- Tpm1 (tropomyosin 1, alpha)
- Uty (ubiquitously transcribed tetratricopeptide repeat containing, Y-linked)
- Vil1 (villin 1)

Identifier: GO:0070252
Parent terms: is a actin filament-based movement
Child terms with annotated genes: apical constriction (6); actin-myosin filament sliding (14); cytoplasmic actin-based contraction involved in cell motility (5); cardiac muscle cell contraction (42); cochlear outer hair cell electromotile response (1); myofibroblast contraction (2)
